Organism: Candida albicans SC5314
Source: Candida Genome Database phenotype annotations

Genes whose perturbation gives this phenotype (2):
- CDR3 (Cdr3p): null, homozygous diploid, classical genetics, increased phosphatidylethanolamine content of plasma membrane PMID:11870854
- CDR1 (ATP-binding cassette multidrug transporter): null, homozygous diploid, classical genetics, decreased phosphatidylethanolamine content of plasma membrane outer leaflet PMID:10029989; null, homozygous diploid, classical genetics, decreased phosphatidylethanolamine content of plasma membrane PMID:11870854

Phenotype: chemical compound accumulation: abnormal (phosphatidylethanolamine)
Parent terms: is a chemical compound accumulation: abnormal
